Organism: Homo sapiens
Source: Rat Genome Database disease ontology annotations
Evidence codes: EXP inferred from experiment; IAGP association of genotype and phenotype

Genes annotated directly (3):
- CYP11B2 (cytochrome P450 family 11 subfamily B member 2): EXP from CTD; IAGP from ClinVar; IAGP from OMIM; 17 more
- ELAC2 (elaC ribonuclease Z 2): IAGP from ClinVar PMID:28492532
- LOC106799834: IAGP from ClinVar

Disease: corticosterone methyloxidase deficiency 1
An adrenal gland disease that is characterized by excessive amounts of sodium released in the urine, along with insufficient release of potassium in the urine, usually beginning in the first few weeks of life.
Identifier: DOID:0080626
Synonyms: 18-alpha hydroxylase deficiency; 18-hydroxylase deficiency; 18-oxidase deficiency; Aldosterone deficiency 1; Aldosterone deficiency due to defect in 18-hydroxylase; ALDOSTERONE DEFICIENCY DUE TO DEFECT IN STEROID 18-HYDROXYLASE
Parent terms: is a autosomal recessive disease; is a Hypoaldosteronism
